# lactic

Organism: Homo sapiens
Source: Harmonizome dataset GeneRIF Biological Term Annotations
Set type: biological term
Association: gene-biological term associations from literature-supported statements describing functions of genes
Measurement: association by literature curation

Genes (39):
- MT-ND5 (mitochondrially encoded NADH dehydrogenase 5)
- SLC9A1 (solute carrier family 9 member A1)
- SLC2A4 (solute carrier family 2 member 4)
- SLC25A3 (solute carrier family 25 member 3)
- TNF (tumor necrosis factor)
- PDP1 (pyruvate dehydrogenase phosphatase catalytic subunit 1)
- MT-TL1 (mitochondrially encoded tRNA leucine 1 (UUA/G))
- HAMP (hepcidin antimicrobial peptide)
- POLG (DNA polymerase gamma, catalytic subunit)
- B2M (beta-2-microglobulin)
- CASP1 (caspase 1)
- IL10 (interleukin 10)
- MTO1 (mitochondrial tRNA translation optimization 1)
- TSFM (Ts translation elongation factor, mitochondrial)
- LIAS (lipoic acid synthetase)
- PARK7 (Parkinsonism associated deglycase)
- MLXIP (MLX interacting protein)
- SLC16A4 (solute carrier family 16 member 4)
- TXNIP (thioredoxin interacting protein)
- SUCLG1 (succinate-CoA ligase GDP/ADP-forming subunit alpha)
- MT-ND3 (mitochondrially encoded NADH dehydrogenase 3)
- LDHA (lactate dehydrogenase A)
- LDHB (lactate dehydrogenase B)
- PC (pyruvate carboxylase)
- GSTZ1 (glutathione S-transferase zeta 1)
- ASIC3 (acid sensing ion channel subunit 3)
- IL1B (interleukin 1 beta)
- IL23A (interleukin 23 subunit alpha)
- GH1 (growth hormone 1)
- PTBP1 (polypyrimidine tract binding protein 1)
- TMEM70 (transmembrane protein 70)
- MPC1 (mitochondrial pyruvate carrier 1)
- CALB1 (calbindin 1)
- CLEC4M (C-type lectin domain family 4 member M)
- MT-TS1 (mitochondrially encoded tRNA serine 1 (UCN))
- IGF2BP1 (insulin like growth factor 2 mRNA binding protein 1)
- SLC47A1 (solute carrier family 47 member 1)
- FBP1 (fructose-bisphosphatase 1)
- ISCU (iron-sulfur cluster assembly enzyme)
